autosomal recessive limb-girdle muscular dystrophy type 29
Rattus norvegicus, Rat Genome Database disease ontology annotations

An autosomal recessive limb-girdle muscular dystrophy characterized by onset of muscle weakness predominantly affecting the proximal lower limbs, although upper limb involvement also occurs that has material basis in homozygous or compound heterozygous mutation in the SNUPN gene on chromosome 15q24.

Identifier: DOID:0061134
Synonyms: LGMDR29; SNUPN DEFICIENCY MUSCULAR DYSTROPHY
Parent terms: is a autosomal recessive limb-girdle muscular dystrophy
Evidence codes: ISO sequence orthology

Genes annotated directly (1):
- Snupn (snurportin 1): ISO from OMIM; ISO from ClinVar PMID:25741868
